Organism: Homo sapiens
Source: Enrichr library Jensen COMPARTMENTS
Set type: proteins located in a subcellular compartment
Resource: http://compartments.jensenlab.org/

Genes (77):
KYNU CD4 SRPX2 SH3GL1 TBC1D4 TAF8 PACRG RUNX1T1 PODXL CYP1A2 URI1 PPIG PNCK CYP1B1 MATN3 TNFRSF9 TLR1 CARS1 PAH RFK NAT2 PRLR SULT1A1 EIF2AK4 HAS1
C4A ADGRL3 LTA CD40LG TRIM37 MBL2 RUNX1 GSTT1 MAP2K7 NTSR1 IL31RA HAL POMC CD79A SAA1 HAAO LRBA AMPD1 IRF6 WHRN FGG GNAS CRYM IFNL3 INSRR
GSTZ1 KMO SHB CYP2E1 PRL MC2R ITGA2 IDO1 TADA3 AFM TDO2 EGLN1 CNTN6 ERICD KYAT1 IL2RG CRYGD NPL BCAN EPAS1 HPGDS IDO2 APEH FLAD1 ACMSD
LIFR TOX

Gene set: horsetail-astral microtubule array
